Compound: CYANIDE
Species: Homo sapiens
Database: Probes & Drugs

Targets (8):
- CA6 (carbonic anhydrase 6): biochemical pActivity 4.16
- CA13 (carbonic anhydrase 13): biochemical pActivity 4.22
- CA15: biochemical pActivity 5.03
- CA2 (carbonic anhydrase 2): biochemical pActivity 4.7
- CA5B (carbonic anhydrase 5B): biochemical pActivity 7.91
- CA9 (carbonic anhydrase 9): biochemical pActivity 5.4
- CA5A (carbonic anhydrase 5A): biochemical pActivity 7.91
- CA1 (carbonic anhydrase 1): biochemical pActivity 6.3
